Organism: Mus musculus
Source: MSigDB 2026.2.Mm, Mammalian Phenotype Ontology

Members (5):
Irf1, Itgb2, Nlrp3, Olfm4, Trp53

Set: MP_ABNORMAL_CIRCULATING_INTERLEUKIN_3_LEVEL
anomaly in the amount in the blood of a multilineage cell growth factor secreted by lymphocytes, epithelial cells and astrocytes which stimulates clonal proliferation and differentiation of various types of blood and tissue cells
Exact source: MP:0008622
